GO term: tetrahydrobiopterin biosynthetic process
Species: Gallus gallus
Database: Gene Ontology annotations
Description: The chemical reactions and pathways resulting in the formation of tetrahydrobiopterin, the reduced form of biopterin (2-amino-4-hydroxy-6-(1,2-dihydroxypropyl)-pteridine). It functions as a hydroxylation coenzyme, e.g. in the conversion of phenylalanine to tyrosine.
Identifier: GO:0006729
Synonyms: 5,6,7,8-tetrahydrobiopterin biosynthetic process; tetrahydrobiopterin anabolism; tetrahydrobiopterin biosynthesis; tetrahydrobiopterin formation; tetrahydrobiopterin synthesis
Parent terms: is a diol biosynthetic process; is a pteridine-containing compound biosynthetic process; is a tetrahydrobiopterin metabolic process
Aspect: biological process
Evidence codes: IBA biological aspect of ancestor; IDA direct assay; IEA electronic annotation; IMP mutant phenotype

Genes annotated directly (6):
- GCH1 (GTP cyclohydrolase 1): involved in, IDA PMID:9226880; IMP PMID:9226880; IBA; IEA
- PCBD1 (pterin-4 alpha-carbinolamine dehydratase 1): involved in, IEA
- PCBD2 (pterin-4 alpha-carbinolamine dehydratase 2): involved in, IEA
- PTS (6-pyruvoyltetrahydropterin synthase): involved in, IEA
- QDPR (quinoid dihydropteridine reductase): involved in, IBA
- SPR (sepiapterin reductase (7,8-dihydrobiopterin:NADP+ oxidoreductase)): involved in, IEA; IBA
